lymphocyte apoptotic process
Homo sapiens, Harmonizome dataset GO Biological Process Annotations

Any apoptotic process in a lymphocyte, a leukocyte commonly found in the blood and lymph that has the characteristics of a large nucleus, a neutral staining cytoplasm, and prominent heterochromatin. (Gene Ontology, GO_0070227)

Link: http://amigo.geneontology.org/amigo/term/GO:0070227
Set type: biological process
Association: gene-biological process associations from curated gene annotations
Measurement: association by literature curation

Genes (16):
RIPK1, GLI3, IL2RA, FAS, BAK1, DFFA, CLC, TNFRSF21, DNAJA3, TRAF3IP2, AKT1, RPS6, FASLG, BCL2L11, BCL10, BAX
